# positive regulation of neuromuscular synaptic transmission

Organism: Rattus norvegicus
Source: Gene Ontology annotations
Aspect: biological process
Evidence codes: IBA biological aspect of ancestor; IMP mutant phenotype; NAS non-traceable author statement

Any process that activates or increases the frequency, rate or extent of neuromuscular synaptic transmission.

Genes annotated directly (2):
- Nlgn1 (neuroligin 1): involved in, NAS PMID:28194405
- Rapsn (receptor-associated protein of the synapse): involved in, IMP PMID:19344765; IBA

Complexes and other annotated entities (2):
- NLGN1(-SSA-SSB) - NRXN1-beta(-SS4) complex: involved in, NAS PMID:28194405
- NLGN1(+SSA+SSB) - NRXN1-beta(-SS4) complex: involved in, NAS PMID:28194405

Identifier: GO:1900075
Parent terms: is a positive regulation of synaptic transmission; is a regulation of neuromuscular synaptic transmission
Regulates: positively regulates neuromuscular synaptic transmission
